Transcription factor: ZNF79 (zinc finger protein 79)
Species: Homo sapiens
Database: ChEA3, ARCHS4 co-expression library
Content: the 300 genes whose expression follows the factor's most closely across public RNA-seq samples

Co-expressed genes (300):
SPTBN5, TIGD5, FTLP14, RAB26, DNASE1L2, ARMC7, WFIKKN1, MSLNL, ALG1L10P, ACP4, SLFNL1, SPSB2, KAZALD1, RNF225, MAP3K12, TCP11L1, OR6L2P, TEX2, FZR1, GGCX, E4F1, MYH15, PCDHGA7, RABL6, H4C15,
UQCRBP2, ZNF446, MCRIP2, NDUFS7, LENEP, ST3GAL2, MTND3P6, GPR179, CIMAP1B, DMPK, MCCD1, ANKLE2, TRIM41, PRR25, P2RY11, ZNF276, ZNF831, H3C15, H3C14, ZNF646, KRT18P12, UTP20, H2AC19, EME2, HS3ST6,
H4C16, KLHL29, TMC5, MFSD12, RECQL4, AEN, RPS20P35, BDKRB2, HOXD3, H3C1, BRICD5, HAGHL, BEST1, ARFRP1, TMEM184A, HEXIM1, EMG1, ZNF324, HSD17B8, ANTKMT, TMEM120B, IL24, NFE2L3, CABLES2, UFSP1,
CIMAP1A, JMJD8, LRFN4, H3C8, MZT1P2, TLCD1, SLC3A2, BEST4, TFAP2A, IL17A, UQCRHP2, METTL1, DIABLO, RPL35AP23, ZBTB45, RHOF, EIF2B1, CTC1, SPTLC1P2, PAQR4, TARS1, NLE1, RCE1, GMPPB, TRAV40,
MPI, H2AC21, RRP7A, TGIF1, FLAD1, MKRN2, CSPG4P11, KREMEN2, CACTIN, DNAJB12, IER5L, GRWD1, HSD17B1P1, CICP16, MSH4, DGCR8, KBTBD4, TAF1D, GPR151, DDOST, RBM15, CBX8, PRDM1, GGT8P, SLC33A2,
CGB7, MC1R, CSNK1D, CDT1, SURF6, BTBD18, NEMP1, KLHDC1, EIF5, CICP4, TSSK5P, CLCF1, CYP27B1, GRAPL, TAS1R3, YPEL4, SSU72, ADAM20P1, PPP1R15B, TNFSF9, FSCN2, SMCO4P1, FASTKD4, C20orf204, SENP3-EIF4A1,
B3GALT4, LRRC24, DRC9, PGBD1, TTC33, CCL3, ZNF212, NXF1, CTU2, OR2U1P, IL5, IL17F, LARP1P1, PPP1R10, ATG101, MSTO1, IL3, ITPKC, RBPMS2P1, TRNAU1AP, TNFAIP8, H2BC15, H2AC17, DBNL, METTL25B,
RTEL1-TNFRSF6B, EIF4A2, SMCR8, CICP14, RNF40, ZNF581, MYL6BP1, KATNBL1P2, CA5BP1, MRPS2, ZNF263, H1-12P, CIAO3, TMPRSS9, SCAND2P, RTN4, KIF9, CCNF, H2BC8, STK35, ZKSCAN7P1, WRAP53, ZBTB43, PIGO, DPH2,
PANK2, PHKG2, IER5, DNAJC9, H2BC21, IL4, BRD9, SERTAD3, YARS1, CYB561D2, WDR55, ZNF671, EIF4A1, POLH, SNRNP40, GSC2, SLC35B2, ADM, TRA2B, ADRM1, MCMDC2, CDCA8, SCO1, CACNG7, CYB561A3,
SEZ6L2, ARHGAP11B, MDM2, GGA3, DDX39A, ZNF669, WDR24, H2AC12, PMS2P2, EXOC8, BRMS1, WASH5P, KLHDC4, GPS2, RBMS2P1, SPHK2, EPB41L1, DDIT4, RBM4, METTL23, ZNF324B, KLB, ELOVL1, PPP1CA, H3C13,
CSKMT, TICRR, SGF29, TMSB4XP1, RNF224, ADGRL1, TBL3, CACYBPP3, RPS20P22, POLR2J3, H2BC18, ILF2, KIF24, PPP6R3, NSUN5P1, DDX56, SCAMP3, ZNF687, GZMB, PPP1R15A, GNL3L, IFIT2, RPP25, ZNF629, DCLRE1B,
PSMD11, LRCH3, NOP56, TSPAN31, UFD1, PEX12, FBXL22, WASF3, CLK3, HGS, BLACE, SMUG1, ELP4, PKMYT1, RAB8B, NQO2, SMG8, TRMU, PHPT1, SERTAD1, KRT8P29, POLR1A, EIF4A3, CAMK2N1, HES7
